Gene set: antitubercular
Species: Homo sapiens
Database: Harmonizome dataset GeneRIF Biological Term Annotations
Set type: biological term
Association: gene-biological term associations from literature-supported statements describing functions of genes
Measurement: association by literature curation

Genes (8):
- CYP2C19 (cytochrome P450 family 2 subfamily C member 19)
- CYP2C9 (cytochrome P450 family 2 subfamily C member 9)
- CYP2E1 (cytochrome P450 family 2 subfamily E member 1)
- CYP3A4 (cytochrome P450 family 3 subfamily A member 4)
- GSTM1 (glutathione S-transferase mu 1)
- GSTT1 (glutathione S-transferase theta 1)
- NAT2 (N-acetyltransferase 2)
- UGT1A1 (UDP glucuronosyltransferase family 1 member A1)
